TGIF1 human tf ARCHS4 coexpression
Homo sapiens, Enrichr library ARCHS4 TFs Coexp

Set type: genes whose expression correlates most with the named gene across public RNA-seq samples
Resource: http://amp.pharm.mssm.edu/archs4

Genes (299):
CD24, SLC2A3, LSM3, POLR3G, GFPT2, BCAT1, PSMA3, L1TD1, NFE2L3, PHC1, MTHFD2, SSB, LSM12, HLA-DPB2, ESRP1, WDR12, HSP90AB1, CDC123, RPL39L, OSTC, CLDN6, SRSF7, FZD7, TRIML2, DESI2,
LARP7, NLN, SGO1, RTCB, EXTL2, SLC39A10, RRM2B, ADH5, BEND3, RP11-486M3.3, ZIC5, CYP2S1, PPAT, ID3, CCT5, ETF1, HSPE1, DCPH1, MFAP2, EIF4E, DLGAP5, DCAF13, GJA1, SLC7A3, AEN,
ZSCAN10, SLIRP, ADM, DNMT3B, LSM5, CA14, UBE2C, DCP2, HNRNPF, ZIC3, NUTF2, WEE1, MAK16, ABRACL, HSPD1, HELLS, UGP2, SINHCAF, UBE2N, PSMD12, RAN, CDK7, NAA15, NUDCD1, TENT5B,
ESF1, TPI1, SGPL1, CCNC, SNRPG, XRCC5, FANCL, HHLA1, SLC16A1, CEBPZ, LDHB, LRRN1, SALL4, SMPDL3B, ZNF732, ANKRD18CP, RPP30, IDH1, ZFP42, SNRPA1, PPP1R15A, LAPTM4B, CTBP2, MSH2, SUMO1,
NR6A1, C11orf58, ZIC2, VSIG10, TEAD2, TMEM170A, ILF2, PFDN4, BZW1, RRP15, PODXL, TSR1, GARS1, TBL1XR1, SKA3, SET, SDHD, SNRPF, EXOSC7, YES1, JADE1, TARS1, NUP37, SEPHS1, TRIM59,
PSMD11, HTR7, STRN3, VRTN, LIN28A, CCT6A, MEA1, PDIA6, BCCIP, H2AZ1, SKIL, NANOG, HNRNPC, ALDH7A1, SERINC5, ZMYND8, ZNF121, MRPL32, BAG4, CECR2, HAUS1, COA4, PSIP1, PUM3, GPR176,
EEF1E1, NPM1, NLGN4X, PSMB5, C13orf42, AP1M2, EPHX3, DPAGT1, COMMD10, MAD2L2, IGF2BP3, ANOS1, APELA, TAF9, HMGB1, GLRX3, THRAP3, KCTD14, CKS2, TSPAN6, CENPN, MAPK6, NOP58, SFRP2, PAICS,
DEPDC1B, WDR43, NOP10, EIF2S3, KNOP1, MAD2L1, LRATD2, PSMD14, MSH6, PSAT1, DPPA4, BUB1, SNRPN, MTA3, HMGB3, PRPF40A, ROR1, WDR35, RBM8A, DNAJA2, NIP7, LYPLA1, GGCT, PRDX1, MIS18A,
VASH2, GTF2E1, SEMA6A, USP44, CHST4, TRIM71, AC226119.4, IGF2BP1, GTPBP4, BRIX1, UMPS, CNIH4, MGST1, GULP1, AASS, SAR1A, SFRP1, DPY30, NASP, G3BP1, RP11-240B13.2, RP11-255H23.2, ANP32E, CKS1B, NAE1,
TCF7L1, PIMREG, TIMM23, DPM1, TOMM5, TERF1, MTAP, IARS1, CRIPTO3, WDHD1, CLN8, GINS1, EPHA1, CNMD, SALL2, PRDM14, TCF7L2, SNRPE, BUB3, RFC4, TMTC3, SMS, ZNF649, STK26, JARID2,
SARNP, KLHDC7A, TIMCC, PGM3, SRSF3, TRIAP1, POU5F1, REXO2, PRDX3, ABHD12B, MORF4L1, ERVMER34-1, AK4, WWC2, COA1, DUSP6, SLC38A2, PAK1IP1, BARD1, CCNG1, PAWR, RRAS2, NIFK, SSBP1, GMNN,
PSMB6, CTSV, SDCBP, ZNF468, CCNB1, LARS1, REST, GPATCH4, MRPL13, PSMA2, RBPMS2, PSMA4, RTRAF, PDHB, NUP54, WDR75, ZNF281, F11R, ADAMTS19, RARS1, SLC25A13, EXOSC8, PARPBP, NUDT15
